# Nucleoside iModulon

Organism: Escherichia coli K-12 MG1655
Source: iModulonDB, dataset precise1k
Method: independent component analysis of an RNA expression compendium
Expression variance explained: 0.13%

Member genes:
- tsx (b0411): nucleoside-specific channel-forming protein Tsx [Cell wall/membrane/envelope biogenesis]
- ycdZ (b1036): putative inner membrane protein [Function unknown]
- cdd (b2143): cytidine/deoxycytidine deaminase [Nucleotide transport and metabolism]
- nupG (b2964): nucleoside:H(+) symporter NupG [Carbohydrate transport and metabolism]
- tsgA (b3364): putative transporter TsgA [Carbohydrate transport and metabolism]
- nirB (b3365): nitrite reductase catalytic subunit NirB [Energy production and conversion]
- nirD (b3366): nitrite reductase subunit NirD [Inorganic ion transport and metabolism]
- udp (b3831): uridine phosphorylase [Nucleotide transport and metabolism]
- yjcB (b4060): uncharacterized protein YjcB [Function unknown]
- deoC (b4381): deoxyribose-phosphate aldolase [Nucleotide transport and metabolism]
- deoA (b4382): thymidine phosphorylase [Nucleotide transport and metabolism]

Regulator: Crp and CytR
Function: Transport and utilization of ribonucleosides and deoxyribonucleosides
Category: Uncharacterized
Overlap with the known regulon: precision 55%, recall 55%
